Organism: Homo sapiens
Source: Enrichr library BioPlex 2017
Set type: proteins that physically interact with the named protein or belong to its complex
Resource: http://bioplex.hms.harvard.edu/

Genes (39):
ZWINT, DNAJB8, TRO, ERCC6L, PLEC, PROZ, HAUS6, CDK5RAP2, CRYBG3, DSN1, PRKAR1B, SACK1H, PMF1, KIF20B, BUB1, PRKACG, CEP295, NDC80, CCDC88A, SYNRG, EPB41L2, RABGAP1L, WASHC2A, ATG2B, ALMS1,
CDC16, KIF11, KNL1, AKAP11, AARSD1, HAUS8, PDE4DIP, RIPK1, PRKACB, TSHR, BRCA2, THSD4, WNK1, SPC24

Set: MLF1
